RP11-421F16.3
Homo sapiens, miEAA, NPInter precursor

microRNAs (3):
- hsa-mir-194-2
- hsa-mir-206
- hsa-mir-448
